Organism: Mus musculus
Source: miEAA, GO Annotations indirect mature

microRNAs (19):
- mmu-let-7e-5p
- mmu-miR-124-3p
- mmu-miR-135a-5p
- mmu-miR-135b-5p
- mmu-miR-15a-5p
- mmu-miR-181a-5p
- mmu-miR-1927
- mmu-miR-204-5p
- mmu-miR-211-5p
- mmu-miR-223-3p
- mmu-miR-297a-5p
- mmu-miR-324-3p
- mmu-miR-466f-3p
- mmu-miR-541-5p
- mmu-miR-669m-3p
- mmu-miR-692
- mmu-miR-7b-5p
- mmu-miR-9-5p
- mmu-miR-96-5p

microRNA set: tarsal gland development (GO:1903699)
